Organism: Candida parapsilosis CDC317
Source: Gene Ontology annotations
Aspect: biological process
Evidence codes: IEA electronic annotation

Genes annotated directly (1):
- PUT1 (proline dehydrogenase): acts upstream of or within, IEA

GO term: L-proline catabolic process
The chemical reactions and pathways resulting in the breakdown of L-proline.
Identifier: GO:0006562
Synonyms: proline breakdown; proline catabolism; proline degradation
Parent terms: is a L-proline metabolic process; is a amino acid catabolic process; is a proteinogenic amino acid catabolic process
